# regulation of intracellular pH

Organism: Candida tropicalis MYA-3404
Source: Gene Ontology annotations
Aspect: biological process
Evidence codes: IEA electronic annotation

Any process that modulates the internal pH of a cell, corresponding to a change in hydrogen ion concentration.

Genes annotated directly (1):
- DFG16 (Dfg16p): acts upstream of or within, IEA

Further genes annotated to more specific terms (9):
- CTRG_05438 (uncharacterized protein)
- CUP5 (H(+)-transporting V0 sector ATPase subunit c)
- FAB1 (1-phosphatidylinositol-3-phosphate 5-kinase)
- PEP12 (SNAP receptor)
- TFP1 (H(+)-transporting V1 sector ATPase subunit A)
- VMA2 (H(+)-transporting V1 sector ATPase subunit B)
- VMA7 (H(+)-transporting V1 sector ATPase subunit F)
- VPH1 (H(+)-transporting V0 sector ATPase subunit a)
- VPH2 (Vph2p)

Identifier: GO:0051453
Synonyms: cell pH regulation; cellular hydrogen ion homeostasis; cellular pH regulation; pH regulation in cell; proton homeostasis; regulation of cell pH
Parent terms: is a regulation of pH; is a intracellular monoatomic cation homeostasis; is a regulation of biological quality
Child terms with annotated genes: intracellular pH reduction (8); intracellular pH elevation (1)
